# autosomal dominant vitreoretinochoroidopathy

Organism: Homo sapiens
Source: Alliance of Genome Resources disease annotations
Evidence codes: IAGP association of genotype and phenotype

A hereditary retinal dystrophy characterized by abnormal chorioretinal hypopigmentation and hyperpigmentation typically lying between the vortex veins and the ora serrata for 360 degrees and other ocular developmental anomalies that has material basis in heterozygous mutation in the BEST1 gene on chromosome 11q12.3.

Associated genes (1):
- BEST1 (bestrophin 1): implicated, IAGP

Identifier: DOID:0111569
Synonyms: ADVIRC; Vitreoretinochoroidopathy; Vitreoretinochoroidopathy, Autosomal Dominant, With Nanophthalmos; Vitreoretinochoroidopathy dominant; vitreoretinochoroidopathy with microcornea, glaucoma, and cataract; VRCP
Parent terms: is a autosomal dominant disease; is a choroid disease; is a hereditary retinal dystrophy
